Organism: Mus musculus
Source: CellMarker 2.0
Tissue: Breast
Condition: Breast Cancer

Marker genes (2):
- Cdh5 (cadherin 5): experiment (PMID 35446942)
- Pecam1 (platelet/endothelial cell adhesion molecule 1): reported as Pecam; experiment (PMID 31444334)

Cell type: Endothelial cell, Breast, Breast Cancer
Cell Ontology: CL:0000115
Papers: LSECtin on tumor-associated macrophages enhances breast cancer stemness via interaction with its receptor BTN3A3. Cell research 2019 (PMID 30858559) | Tumor-secreted extracellular vesicles promote the activation of cancer-associated fibroblasts via the transfer of microRNA-125b. Journal of extracellular vesicles 2019 (PMID 31044053) | Single-cell profiling guided combinatorial immunotherapy for fast-evolving CDK4/6 inhibitor-resistant HER2-positive breast cancer. Nature communications 2019 (PMID 31444334) | Insights into immune escape during tumor evolution and response to immunotherapy using a rat model of breast cancer. Cancer immunology research 2022 (PMID 35446942)
